copper chaperone activity
Arabidopsis thaliana, Gene Ontology annotations

Directly binding to and delivering copper ions to a target protein.

Identifier: GO:0016531
Synonyms: copper carrier activity
Parent terms: is a metallochaperone activity
Child terms with annotated genes: superoxide dismutase copper chaperone activity (2)
Aspect: molecular function
Evidence codes: IBA biological aspect of ancestor; IDA direct assay; IEA electronic annotation; IGI genetic interaction; ISS sequence or structural similarity

Genes annotated directly (7):
- AT1G02410 (cytochrome c oxidase assembly protein CtaG / Cox11 family): enables, ISS
- AT1G53030 (Cytochrome C oxidase copper chaperone (COX17)): enables, IEA; IBA
- CCH (copper chaperone): enables, ISS PMID:9701579
- COX17 (cytochrome c oxidase 17): enables, IEA; IBA
- COX19-1 (cytochrome c oxidase 19-1): enables, IGI with SGD:S000007245 PMID:17712601
- COX19-2 (cytochrome c oxidase 19-2): enables, IGI with SGD:S000007245 PMID:17712601
- PAA1: enables, IDA PMID:25468978

Further genes annotated to more specific terms (2):
- CCS (copper chaperone for SOD1)
- CPN20 (chaperonin 20)
